SMC1
Saccharomyces cerevisiae, YeastEnrichr library PPI Hubs BioGRID 2018

Set type: interaction partners of the named gene

Genes (53):
AHC2, ARP3, BRE1, BUL2, CCR4, CDC5, COF1, CSM1, DHH1, DYN1, END3, HRR25, IRR1, ISW1, KAR3, KIP2, MAD1, MCD1, MCM16, MET28, NNF1, NNF2, NUF2, OPI1, PAP2,
PDS5, POL2, PUF3, PWP1, RAD50, REC8, RNR2, RPB3, RSP5, SBP1, SCC2, SLI15, SMC1, SMC2, SMC3, SMC4, SPC19, SPC24, SPC42, SPO21, SPP382, SPT10, SSA1, SSB1, STH1,
SWI1, VAM6, YGR130C
